GO term: regulation of systemic arterial blood pressure by endothelin
Species: Canis lupus familiaris
Database: Gene Ontology annotations
Description: The process in which endothelin modulates the force with which blood passes through the circulatory system. Endothelin is a hormone that is released by the endothelium, and it is a vasoconstrictor.
Identifier: GO:0003100
Parent terms: is a regulation of systemic arterial blood pressure by hormone
Aspect: biological process
Evidence codes: IBA biological aspect of ancestor; IEA electronic annotation

Genes annotated directly (3):
- EDN1 (endothelin 1): involved in, IBA; IEA
- EDN2 (endothelin 2): involved in, IBA; IEA
- EDN3 (endothelin 3): involved in, IEA; IBA
